Organism: Caenorhabditis elegans
Source: TargetScan Worm 6.2
Method: predicted from conserved seed matches in 3' UTRs; 8mer sites are usually the strongest, then 7mer-m8 and 7mer-A1

Predicted targets with a conserved site (18):
inx-1 R11A5.6 C04G6.4 flwr-1 col-43 let-92 ceh-14 gon-2 rsks-1 bbln-1 hmit-1.2 eef-1A.2 rme-4 Y67D8C.9 kin-20 col-36 flp-20 cpn-3

microRNA family (representative): cel-miR-800
